# STK25 (serine/threonine kinase 25)

Organism: Homo sapiens
Source: PTMsigDB
Category: kinase substrate sites from in vitro kinase-to-phosphosite screens

Substrates and sites (85):
- HNRNPA1 (heterogeneous nuclear ribonucleoprotein A1): S158
- RPL3 (ribosomal protein L3): S265; T189
- RPL35 (ribosomal protein L35): T59; T64
- UBAP2L (ubiquitin associated protein 2 like): S845; S349; T350
- RPS14 (ribosomal protein S14): T140
- CLASP2 (cytoplasmic linker associated protein 2): S1027
- LARS1 (leucyl-tRNA synthetase 1): T721
- ILF3 (interleukin enhancer binding factor 3): T188
- RPS4X (ribosomal protein S4 X-linked): S204
- PRDX1 (peroxiredoxin 1): T18
- HSP90AA1 (heat shock protein 90 alpha family class A member 1): S476
- RPS19 (ribosomal protein S19): S93
- HSP90AB1 (heat shock protein 90 alpha family class B member 1): S164; T637
- CAPZB (capping actin protein of muscle Z-line subunit beta): T186
- RPS2 (ribosomal protein S2): S190; T285
- INF2 (inverted formin 2): T1206
- PA2G4 (proliferation-associated 2G4): T386
- RPL26 (ribosomal protein L26): S12
- EIF3G (eukaryotic translation initiation factor 3 subunit G): T206
- EPRS1 (glutamyl-prolyl-tRNA synthetase 1): T745
- SEPTIN7 (septin 7): T317
- CKB (creatine kinase B): S128
- ROCK2 (Rho associated coiled-coil containing protein kinase 2): T977
- HSPA8 (heat shock protein family A (Hsp70) member 8): S153; T158
- CAT (catalase): S517; T511
- CCT3 (chaperonin containing TCP1 subunit 3): T421
- HSBP1 (heat shock factor binding protein 1): T29
- PKM (pyruvate kinase M1/2): T454; T80
- HSP90B1 (heat shock protein 90 beta family member 1): S447
- FXR2 (FMR1 autosomal homolog 2): T610
- PABPC1 (poly(A) binding protein cytoplasmic 1): T379
- CCT5 (chaperonin containing TCP1 subunit 5): S51
- FXN (frataxin): T83
- RPS20 (ribosomal protein S20): T6
- KPNA2 (karyopherin subunit alpha 2): T73
- S100A6 (S100 calcium binding protein A6): S46; T43
- NME1 (NME/NM23 nucleoside diphosphate kinase 1): T7
- GIGYF2 (GRB10 interacting GYF protein 2): S189
- TMPO (thymopoietin): T137
- CARS1 (cysteinyl-tRNA synthetase 1): S117
- TARS1 (threonyl-tRNA synthetase 1): T657
- SMARCA4 (SWI/SNF related BAF chromatin remodeling complex subunit ATPase 4): S1349
- CDK13 (cyclin dependent kinase 13): S441; T442
- PDCD4 (programmed cell death 4): S49
- GPI (glucose-6-phosphate isomerase): T250
- ENO1 (enolase 1): T100
- RPS9 (ribosomal protein S9): S160
- NAP1L1 (nucleosome assembly protein 1 like 1): T64
- RPL19 (ribosomal protein L19): S122
- RPL24 (ribosomal protein L24): S7
- VCP (valosin containing protein): S7
- TPI1 (triosephosphate isomerase 1): S204; T28; T173; T176
- HNRNPH3 (heterogeneous nuclear ribonucleoprotein H3): S167
- PPFIA1 (PPFI scaffold protein A1): T572
- HNRNPU (heterogeneous nuclear ribonucleoprotein U): S248; T267; T535; T513
- ENO3 (enolase 3): T19
- RPS11 (ribosomal protein S11): S67; T6
- STK25 (serine/threonine kinase 25): S12
- Q58FF6: S34
- SRSF2 (serine and arginine rich splicing factor 2): S2
- MYH9 (myosin heavy chain 9): S1915; S1916; S1892; T1151
- FSCN1 (fascin actin-bundling protein 1): T239
- RAC1 (Rac family small GTPase 1): T161
- ANXA2 (annexin A2): S26; T3
- RPL8 (ribosomal protein L8): T143
- RPL5 (ribosomal protein L5): S230; T177
- RUVBL2 (RuvB like AAA ATPase 2): T3; T7
- EIF2S3 (eukaryotic translation initiation factor 2 subunit gamma): T41
- NUCLEOLIN (nucleolin multifunctional protein): T464
- ATXN2 (ataxin 2): S508
- CTNND1 (catenin delta 1): S230
- RCC2 (regulator of chromosome condensation 2): T20
- TPD52L2 (TPD52 like 2): T146
- PPA1 (inorganic pyrophosphatase 1): T245; T246
- SERPINH1 (serpin family H member 1): S149
- TUFM (Tu translation elongation factor, mitochondrial): S116; T107; T430
- RPL4 (ribosomal protein L4): T266
- RPS6 (ribosomal protein S6): S6; T10
- ANXA5 (annexin A5): S116; T111
- RPL10A (ribosomal protein L10a): S2; S3
- GAPDH (glyceraldehyde-3-phosphate dehydrogenase): S148; T154
- THRAP3 (thyroid hormone receptor associated protein 3): T230
- RPL13 (ribosomal protein L13): S97
- NAP1L4 (nucleosome assembly protein 1 like 4): S54; T58
- ALDOA (aldolase, fructose-bisphosphate A): T119
